NONMMUG018024
Mus musculus, miEAA, NPInter mature

microRNAs (3):
- mmu-miR-147-3p
- mmu-miR-381-3p
- mmu-miR-539-3p
